Endothelial Cell Dysfunction in Glomerulonephritis
Homo sapiens, Enrichr library Elsevier Pathway Collection

Set type: genes taking part in a curated pathway
Resource: http://www.transgene.ru/disease-pathways/

Genes (55):
- AKT1 (AKT serine/threonine kinase 1)
- BDKRB2 (bradykinin receptor B2)
- CCL2 (C-C motif chemokine ligand 2)
- CXCL2 (C-X-C motif chemokine ligand 2)
- CXCL8 (C-X-C motif chemokine ligand 8)
- EDN1 (endothelin 1)
- F2 (coagulation factor II, thrombin)
- F2R (coagulation factor II thrombin receptor)
- F2RL2 (coagulation factor II thrombin receptor like 2)
- F2RL3 (F2R like thrombin or trypsin receptor 3)
- FOS (Fos proto-oncogene, AP-1 transcription factor subunit)
- GNA11 (G protein subunit alpha 11)
- GNAQ (G protein subunit alpha q)
- HIF1A (hypoxia inducible factor 1 subunit alpha)
- ICAM1 (intercellular adhesion molecule 1)
- IKBKB (inhibitor of nuclear factor kappa B kinase subunit beta)
- IL1A (interleukin 1 alpha)
- IL1B (interleukin 1 beta)
- IL1R1 (interleukin 1 receptor type 1)
- IL1RAP (interleukin 1 receptor accessory protein)
- IL6 (interleukin 6)
- IL6R (interleukin 6 receptor)
- IL6ST (interleukin 6 cytokine family signal transducer)
- IRAK1 (interleukin 1 receptor associated kinase 1)
- IRAK4 (interleukin 1 receptor associated kinase 4)
- ITPR1 (inositol 1,4,5-trisphosphate receptor type 1)
- JAK1 (Janus kinase 1)
- JAK2 (Janus kinase 2)
- JUN (Jun proto-oncogene, AP-1 transcription factor subunit)
- KNG1 (kininogen 1)
- MAP2K1 (mitogen-activated protein kinase kinase 1)
- MAP2K2 (mitogen-activated protein kinase kinase 2)
- MAP2K3 (mitogen-activated protein kinase kinase 3)
- MAP2K4 (mitogen-activated protein kinase kinase 4)
- MAP3K5 (mitogen-activated protein kinase kinase kinase 5)
- MAP3K7 (mitogen-activated protein kinase kinase kinase 7)
- MAPK1 (mitogen-activated protein kinase 1)
- MAPK14 (mitogen-activated protein kinase 14)
- MAPK3 (mitogen-activated protein kinase 3)
- MYD88 (MYD88 innate immune signal transduction adaptor)
- NFKBIA (NFKB inhibitor alpha)
- NOS3 (nitric oxide synthase 3)
- PDPK1 (3-phosphoinositide dependent protein kinase 1)
- PLCB3 (phospholipase C beta 3)
- PRKCA (protein kinase C alpha)
- RAF1 (Raf-1 proto-oncogene, serine/threonine kinase)
- SRC (SRC proto-oncogene, non-receptor tyrosine kinase)
- STAT3 (signal transducer and activator of transcription 3)
- TLR4 (toll like receptor 4)
- TNF (tumor necrosis factor)
- TNFRSF1B (TNF receptor superfamily member 1B)
- TRAF2 (TNF receptor associated factor 2)
- TRAF6 (TNF receptor associated factor 6)
- VCAM1 (vascular cell adhesion molecule 1)
- VEGFA (vascular endothelial growth factor A)
